Set: PMC5765118-41598 2017 18985 MOESM4 ESM.xlsx-S3C IR TRAP-Unnamed 3 INSR
Species: Homo sapiens
Database: Enrichr library Rummagene kinases
Study: PMC5765118
Set type: gene sets mined from supplementary tables of open-access papers
Resource: https://rummagene.com/

Genes (201):
OGA, CSNK1A1, SETD2, CD47, ALG10, MMRN1, KALRN, NACA, WWP1, NRDC, PHF20L1, NAP1L1, ASH1L, XPO7, FRMD4B, LEPR, NNT, WDR44, SLTM, PDCD11, PROS1, LIPH, DDX6, ZMYND8, ANP32B,
ZNF185, PYGL, TAF10, SNX13, CEP192, PDE4D, FNTA, TRPM7, DOCK11, CAP1, TPP2, UTY, ALG10B, TM9SF3, PIBF1, ASAP1, ANO6, MATR3, IQGAP2, MAP4K5, ITGB3, CANX, TOP1, USP33, YY1,
SCYL2, PPHLN1, EIF4B, HK1, DNM3, CELF2, SLA2, ITGA2B, BEND2, PTK2, PRKAR1A, CHD9, DENND2C, CNTLN, ESYT2, SMAD2, JAM3, CD99, TNIK, FOXJ3, NCOA2, ATP5MG, RB1, ANK1, PAFAH1B1,
GTF2I, ME2, STK39, ARMC3, PPP2R5A, LMBRD1, CSNK1G3, THOC2, SACM1L, DAB2, FXYD5, TTC7B, CTTN, ZEB2, BZW1, EIF4G2, ZFAND1, ST3GAL3, SNTB1, RAC1, CLIC1, CMPK1, ENO1, RNF216, RAD23B,
TRIM24, PRKAR1B, LCOR, POLE2, MYO5A, KCMF1, RUFY2, FMC1, PPA2, PDE5A, LAT, HTATIP2, TASP1, NUCB2, TERF2, RAB8A, SLMAP, MEPCE, UBE2D2, DPP8, CALD1, ARHGAP21, DENND4A, PHKB, CTSA,
TMEM50A, PLXDC2, FHIP2A, TM9SF2, TBC1D14, MSN, STRADB, ABCC4, CMTM6, PTPN4, AMFR, HOOK3, MEF2C, NDST3, TMEM41B, NRGN, GUCY1B1, LRRC8B, NCOA1, DNMT1, ATP5MGL, ETV6, OSBPL2, KMT2E, NHLRC2,
DIAPH1, PKHD1L1, PPP4R1, ATG4C, ATE1, ABLIM3, ANKRD28, R3HDM1, IRAG2, WIPF1, DMXL1, RBBP4, LTBP1, EVI5, ZMYM2, MYH9, PARVB, DPY19L1, SPCS3, OST4, FMC1-LUC7L2, CDKAL1, FERMT3, HERC1, CFLAR,
BRWD3, LPP, EIF2AK1, METTL9, RPL21, CHD1L, SLAIN2, GTF3C6, ILK, UBA2, TRIP11, BANK1, ROCK2, ARL8B, NBAS, SH3BGRL3, ZDHHC2, KIF5B, ANXA11, CAB39, GRK5, CMIP, EYA3, DCAKD, ITM2B,
DCAF6
